# epalrestat

Organism: Homo sapiens
Source: DSigDB
Evidence: ChEMBL activity

Targets (1):
- MAPT (microtubule associated protein tau): Potency 7943.3 nM
